# U4 snRNA binding

Organism: Mus musculus
Source: Gene Ontology annotations
Aspect: molecular function
Evidence codes: IBA biological aspect of ancestor; IEA electronic annotation; ISO sequence orthology; ISS sequence or structural similarity

Binding to a U4 small nuclear RNA (U4 snRNA).

Genes annotated directly (4):
- Ddx39b (DEAD box helicase 39b): enables, IEA; ISO
- Gemin5 (gem nuclear organelle associated protein 5): enables, ISS; ISO
- Prpf4 (pre-mRNA processing factor 4): enables, IBA
- Sart3 (squamous cell carcinoma antigen recognized by T cells 3): enables, IEA; ISO

Genes annotated directly: enables, IEA (745):
Gm26402, Gm25312, Gm23610, Gm22452, Gm26164, Gm25364, Gm23506, Gm23095, Gm23648, Gm23421, Gm25819, Gm23308, Gm23275, Gm24917, Gm25080, Gm26328, Gm23645, Gm22769, Gm25354, Gm24356, Gm25681, Gm25867, Gm26485, Gm25020, Gm26099,
Gm24921, Gm25137, Gm22805, Gm22577, Gm26424, Gm25609, Gm22212, Gm25326, Gm23035, Gm25577, Gm25258, Gm24378, Gm25565, Gm26227, Gm25801, Gm26131, Gm23241, Gm23924, Gm23125, Gm22333, Gm23970, Gm25332, Gm26054, Gm23629, Gm22129,
Gm23293, Gm23369, Gm26439, Gm24285, Gm25245, Gm25321, Gm24410, Gm25521, Gm24919, Gm22069, Gm22070, Gm24430, Gm25805, Gm22287, Gm22583, Gm22929, Gm23445, Gm25482, Gm24384, Gm26245, Gm25740, Gm23790, Gm26072, Gm23137, Gm24797,
Gm25924, Gm24805, Gm22845, Gm23856, Gm26063, Gm23390, Gm26017, Gm24536, Gm23977, Gm23056, Gm24707, Gm24131, Gm24499, Gm25024, Gm26104, Gm26435, Gm25698, Gm25047, Gm24537, Gm22221, Gm22392, Gm26143, Gm25132, Gm24867, Gm23298,
Gm22381, Gm26084, Gm23185, Gm22675, Gm25335, Gm25886, Gm24204, Gm24754, Snu13, Gm24661, Gm24646, Gm26479, Gm25457, Gm23567, Gm23331, Gm23690, Gm24382, Gm24437, Gm23714, Gm25323, Gm25672, Gm25008, Gm22335, Gm26049, Gm23947,
Gm23623, Gm26206, Gm23055, Gm23932, Gm23483, Gm22974, Gm26500, Gm24611, Gm23814, Gm24340, Gm25045, Gm23817, Gm23678, Gm23535, Gm22618, Gm25269, Gm22995, Gm24817, Gm24449, Gm24465, Gm22259, Gm24676, Gm25895, Gm23864, Gm25596,
Gm22444, Gm22606, Gm23422, Prpf31, Gm22107, Gm26056, Gm23151, Gm26091, Gm24162, Gm25968, Gm22421, Gm25739, Gm24207, Gm24464, Gm23111, Gm23318, Gm23219, Gm22307, Gm26138, Gm25141, Gm24848, Gm22351, Gm23981, Gm24704, Gm26285,
Gm24765, Gm22157, Gm24836, Gm24861, Gm24925, Gm26314, Gm26441, Gm25623, Gm23677, Gm25784, Gm22251, Gm25781, Gm26062, Gm26011, Gm23169, Gm25142, Gm23926, Gm23269, Gm25918, Gm24128, Gm24121, Gm26107, Gm24198, Gm22364, Gm25579,
Gm26166, Gm22633, Gm26022, Gm24527, Gm23140, Gm23570, Gm26375, Gm24686, Gm23379, Gm24263, Gm25512, Gm26214, Gm24856, Gm24086, Gm24651, Gm22336, Gm22321, Gm24415, Gm22764, Gm22113, Gm24674, Gm27449, Gm22597, Gm22969, Gm22911,
Gm26371, Gm22090, Gm23355, Gm25827, Gm24414, Gm26055, Gm24796, Gm22474, Gm24316, Gm25875, Gm24875, Gm24870, Gm22543, Gm22301, Gm25633, Gm24878, Gm24535, Gm25126, Gm24669, Gm23167, Gm24268, Gm24129, Gm25494, Gm25930, Gm26403,
Gm23402, Gm26207, Gm22236, Gm25558, Gm24018, Gm22078, Gm23410, Gm24259, Gm22418, Gm24655, Gm24504, Gm22578, Gm24399, Gm26061, Gm25618, Gm22491, Gm23229, Gm26189, Gm23656, Gm25257, Gm26127, Gm26159, Gm26128, Gm26279, Gm26271,
Gm25524, Gm23721, Gm25390, Gm22623, Gm23002, Gm22638, Gm24552, Gm23461, Gm25081, Gm22509, Gm25873, Gm22883, Gm23038, Gm22829, Gm22140, Gm22686, Gm22260, Gm24947, Gm25538, Gm25464, Gm25516, Gm22127, Gm25023, Gm23207, Gm25834,
Gm22139, Gm23754, Gm22621, Gm25619, Gm22087, Gm23815, Gm23003, Gm23148, Gm24002, Gm23460, Gm25684, Gm23655, Gm22749, Gm24003, Gm22747, Gm22215, Gm22286, Gm24164, Gm26203, Gm22746, Gm23096, Gm25637, Gm25879, Gm25768, Gm26240,
Gm22608, Gm22935, Gm22503, Gm23203, Gm24775, Gm24317, Gm23975, Gm26122, Gm24435, Gm22645, Gm24508, Gm24261, Gm26449, Gm26129, Gm26331, Gm23453, Gm25294, Gm25412, Gm25205, Gm25814, Gm24716, Gm26133, Gm25903, Gm24481, Gm25217,
Gm22828, Gm24708, Gm23848, Gm23242, Gm24569, Gm23431, Gm26430, Gm25450, Gm22454, Gm23622, Gm24492, Gm26501, Gm22063, Gm22628, Gm24144, Gm23210, Gm23901, Gm26002, Gm23847, Gm26373, Gm25327, Gm23725, Gm25628, Gm22296, Gm23057,
Gm23941, Gm23503, Gm22013, Gm25982, Gm23649, Gm22500, Gm25598, Gm22264, Gm22085, Gm25898, Gm25268, Gm24292, Gm22305, Gm24839, Gm22591, Gm25815, Gm23523, Gm24448, Gm22056, Gm24388, Gm22885, Gm25644, Gm22308, Gm24296, Gm22165,
Gm24393, Gm22476, Gm23041, Gm26497, Gm25599, Gm25525, Gm25634, Gm25328, Gm23341, Gm24901, Gm25404, Gm25207, Gm25101, Gm25851, Gm25112, Gm25652, Gm24457, Gm24099, Gm22045, Gm25253, Gm25186, Gm26204, Gm26101, Gm22971, Gm24267,
Gm22975, Gm25160, Gm24538, Gm23264, Gm23428, Gm23354, Gm24374, Gm23097, Gm22886, Gm24630, Gm25937, Gm25401, Gm24701, Gm24596, Gm23244, Gm23194, Gm24182, Gm24750, Gm22733, Gm22542, Gm25705, Gm25696, Gm23940, Gm25337, Gm23627,
Gm22523, Gm23516, Gm26181, Gm23042, Gm23025, Gm24667, Gm23247, Gm24522, Gm23691, Gm26008, Gm26064, Gm25522, Gm25453, Gm22950, Gm26038, Gm23462, Gm26076, Gm26180, Gm24892, Gm25006, Gm22685, Gm24423, Gm23378, Gm22716, Gm26359,
Gm24254, Gm24202, Gm22044, Gm25881, Gm23585, Gm22540, Gm24491, Gm23316, Gm24211, Gm26000, Gm23942, Gm25626, Gm23258, Gm22067, Gm25600, Gm23080, Gm22575, Gm23142, Gm25061, Gm23958, Gm23312, Gm22965, Gm24400, Gm25897, Gm22114,
Gm26446, Gm22977, Gm26468, Gm22019, Gm26139, Gm22951, Gm26176, Gm23093, Gm26065, Gm24678, Gm25235, Gm23448, Gm26257, Gm25414, Gm22169, Gm22663, Gm23520, Gm24185, Gm24445, Gm26327, Gm22557, Gm25384, Gm24612, Gm25039, Gm24965,
Gm22681, Gm25380, Gm22294, Gm23205, Gm24223, Gm25755, Gm24304, Gm22960, Gm22290, Gm24863, Gm22279, Gm23434, Gm23117, Gm23712, Gm22061, Gm26253, Gm26187, Gm26178, Gm22549, Gm24149, Gm23013, Gm24178, Gm22057, Gm22576, Gm26420,
Gm24456, Gm25552, Gm25199, Gm22208, Gm22089, Gm24521, Gm22573, Gm25828, Gm22055, Gm22281, Gm23507, Gm23144, Gm22550, Gm23186, Gm22297, Gm24668, Gm25147, Gm25054, Gm23412, Gm22699, Gm26454, Gm22593, Gm23059, Gm22021, Gm24468,
Gm25810, Gm26487, Gm22827, Gm22818, Gm22779, Gm26437, Gm24846, Gm25163, Gm24126, Gm25416, Gm23538, Gm22229, Gm25322, Gm23407, Gm24737, Gm22079, Gm25204, Gm22654, Gm23349, Gm25987, Gm25929, Gm25797, Gm24887, Gm24582, Gm23113,
Gm22448, Gm23573, Gm24851, Gm26071, Gm26111, Gm23676, Gm25014, Gm22245, Gm23625, Gm23805, Gm23044, Gm22753, Gm25718, Gm25964, Gm24283, Gm25362, Gm26177, Gm22997, Gm23337, Gm26335, Gm23058, Gm22062, Gm22740, Gm24142, Gm24150,
Gm25657, Gm24490, Gm22226, Gm25798, Gm22263, Gm22446, Gm22004, Gm24381, Gm23196, Gm23966, Gm24905, Gm23846, Gm25143, Gm24517, Gm26066, Gm23032, Gm26226, Gm24502, Gm23730, Gm25812, Gm22783, Gm24928, Gm25549, Gm23641, Gm23889,
Gm24546, Gm22345, Gm25794, Gm24927, Gm23302, Gm23124, Gm23733, Gm24168, Gm24097, Gm22060, Gm25563, Gm24218, Gm25792, Gm22808, Gm23231, Gm24614, Gm22443, Gm25078, Gm23104, Gm24035, Gm25473, Gm26125, Gm24697, Gm26325, Gm22378,
Gm22880, Gm23248, Gm23350, Gm22302, Gm25670, Gm22502, Gm23138, Gm24968, Gm23858, Gm22708, Gm24042, Gm24631, Gm23199, Gm26255, Gm24392, Gm22766, Gm25716, Gm22359, Gm23326, Gm25578, Gm23191, Gm22605, Gm22887, Gm25622, Gm23851,
Gm23515, Gm24319, Gm25985, Gm26369, Gm23794, Gm24762, Gm24116, Gm24593, Gm23463, Gm22572, Gm23819, Gm22306, Gm24234, Gm25431, Gm23579, Gm25799, Gm26228, Gm23116, Gm23731, Gm25793, Gm23103, Gm24592, Gm23452, Gm23423, Gm24311,
Gm25629, Gm24897, Gm24735, Gm24565, Gm25811, Gm23216, Gm26411, Gm23955, Gm26239, Gm22148, Gm26378, Gm23792, Gm22458, Gm25425, Gm22450, Gm24461, Gm23545, Gm25935, Gm23614, Gm25518

Identifier: GO:0030621
Parent terms: is a snRNA binding
